Organism: Sus scrofa
Source: miEAA, miRBase Seed family mature

microRNAs (2):
ssc-miR-30a-3p ssc-miR-30e-3p

microRNA set: UUUCAGU
